GO0021952 central nervous system projection neuron axonogenesis
Rattus norvegicus, miEAA, miRWalk GO mature

microRNAs (1):
- rno-miR-290
